Pathway: Betaxolol Action Pathway
Species: Mus musculus
Database: SMPDB, Enrichment Map gene sets
Identifier: SMP0000299
Note: members projected from human orthologs

Genes (40):
- Abcc8 (ATP-binding cassette, sub-family C member 8)
- Abcc9 (ATP-binding cassette, sub-family C member 9)
- Adrb1 (adrenergic receptor, beta 1)
- Atp1a1 (ATPase, Na+/K+ transporting, alpha 1 polypeptide)
- Atp1a2 (ATPase, Na+/K+ transporting, alpha 2 polypeptide)
- Atp1a3 (ATPase, Na+/K+ transporting, alpha 3 polypeptide)
- Atp1b1 (ATPase, Na+/K+ transporting, beta 1 polypeptide)
- Atp1b2 (ATPase, Na+/K+ transporting, beta 2 polypeptide)
- Atp1b3 (ATPase, Na+/K+ transporting, beta 3 polypeptide)
- Atp2a2 (ATPase, Ca++ transporting, cardiac muscle, slow twitch 2)
- Cacna1c (calcium channel, voltage-dependent, L type, alpha 1C subunit)
- Cacna1g (calcium channel, voltage-dependent, T type, alpha 1G subunit)
- Cacna1h (calcium channel, voltage-dependent, T type, alpha 1H subunit)
- Cacna2d2 (calcium channel, voltage-dependent, alpha 2/delta subunit 2)
- Cacnb1 (calcium channel, voltage-dependent, beta 1 subunit)
- Chrm2 (cholinergic receptor, muscarinic 2, cardiac)
- Dlg1 (discs large MAGUK scaffold protein 1)
- Hcn4 (hyperpolarization-activated, cyclic nucleotide-gated K+ 4)
- Kcna5 (potassium voltage-gated channel, shaker-related subfamily, member 5)
- Kcnd3 (potassium voltage-gated channel, Shal-related family, member 3)
- Kcne1 (potassium voltage-gated channel, Isk-related subfamily, member 1)
- Kcne2 (potassium voltage-gated channel, Isk-related subfamily, gene 2)
- Kcnh2 (potassium voltage-gated channel, subfamily H (eag-related), member 2)
- Kcnj11 (potassium inwardly rectifying channel, subfamily J, member 11)
- Kcnj2 (potassium inwardly-rectifying channel, subfamily J, member 2)
- Kcnj3 (potassium inwardly-rectifying channel, subfamily J, member 3)
- Kcnj4 (potassium inwardly-rectifying channel, subfamily J, member 4)
- Kcnj5 (potassium inwardly-rectifying channel, subfamily J, member 5)
- Kcnj8 (potassium inwardly-rectifying channel, subfamily J, member 8)
- Kcnk1 (potassium channel, subfamily K, member 1)
- Kcnq1 (potassium voltage-gated channel, subfamily Q, member 1)
- Prkaca (protein kinase, cAMP dependent, catalytic, alpha)
- Prkar1a (protein kinase, cAMP dependent regulatory, type I, alpha)
- Ryr2 (ryanodine receptor 2, cardiac)
- Scn5a (sodium channel, voltage-gated, type V, alpha)
- Slc8a1 (solute carrier family 8 (sodium/calcium exchanger), member 1)
- Snta1 (syntrophin, acidic 1)
- Sntb1 (syntrophin, basic 1)
- Sntb2 (syntrophin, basic 2)
- Tpm2 (tropomyosin 2, beta)
